negative regulation of dopamine metabolic process
Mus musculus, Gene Ontology annotations

Any process that stops, prevents, or reduces the frequency, rate or extent of the chemical reactions and pathways involving dopamine.

Identifier: GO:0045963
Synonyms: down regulation of dopamine metabolic process; down-regulation of dopamine metabolic process; downregulation of dopamine metabolic process; negative regulation of dopamine metabolism
Parent terms: is a negative regulation of amine metabolic process; is a regulation of dopamine metabolic process
Regulates: negatively regulates dopamine metabolic process
Child terms with annotated genes: negative regulation of dopamine biosynthetic process (1)
Aspect: biological process
Evidence codes: IDA direct assay; IMP mutant phenotype; ISO sequence orthology

Genes annotated directly (4):
- Comt (catechol-O-methyltransferase): involved in, ISO
- Htr2c (5-hydroxytryptamine (serotonin) receptor 2C): involved in, ISO
- Itgam (integrin alpha M): involved in, IDA (occurs in striatum; part of cellular response to stress) PMID:18981141
- Snca (synuclein, alpha): involved in, ISO

Complexes and other annotated entities (1):
- Integrin alphaM-beta2 complex: involved in, IMP (occurs in striatum; part of cellular response to stress) PMID:18981141

Further genes annotated to more specific terms (1):
- Nt5dc2 (5'-nucleotidase domain containing 2)
